Organism: Mus musculus
Source: DIANA-TarBase v9

Targets supported by HITS-CLIP (3):
Fat1, Yeats2, Arpc3

microRNA: mmu-miR-7049-5p
